nicotinate transport
Arabidopsis thaliana, Gene Ontology annotations

The directed movement of a nicotinateacetate into, out of or within a cell, or between cells, by means of some agent such as a transporter or pore.

Identifier: GO:2001142
Parent terms: is a monocarboxylic acid transport; is a nitrogen compound transport
Aspect: biological process
Evidence codes: IDA direct assay

Genes annotated directly (1):
- NiaP (Major facilitator superfamily protein): acts upstream of or within, IDA PMID:21953179
